# L-glutamate dehydrogenase (NAD+) activity

Organism: Pseudomonas aeruginosa PAO1
Source: Gene Ontology annotations
Aspect: molecular function
Evidence codes: IDA direct assay; IEA electronic annotation

Catalysis of the reaction: L-glutamate + NAD+ + H2O = 2-oxoglutarate + NH4+ + NADH + H+.

Genes annotated directly (1):
- gdhB (NAD-specific glutamate dehydrogenase): enables, IDA PMID:11133942; IEA

Identifier: GO:0004352
Parent terms: is a L-glutamate dehydrogenase [NAD(P)+] activity
